IDO1 in Cancer Immune Escape
Homo sapiens, Enrichr library Elsevier Pathway Collection

Set type: genes taking part in a curated pathway
Resource: http://www.transgene.ru/disease-pathways/

Genes (63):
IFNGR1, MTOR, MYD88, NFKB2, EIF2AK4, AHR, IFNGR2, IFNG, KRAS, IRF1, IL10, CD200, IL1B, DOK2, IKBKB, TNFSF18, TNFRSF1A, PTEN, STAT3, CD247, CD40LG, TRADD, INPP5D, IRAK4, CD80,
RELB, AFMID, NFKBIA, TYK2, NOTCH1, TNF, IL6, CD40, TLR4, BIN1, CD200R1, DOK1, JAK1, TLR9, MAP3K7, CD86, AKT1, IL6ST, CHUK, TRAF2, IRAK1, MAP3K14, HMGB1, CTLA4, JAG2,
AGER, IL2, IDO1, TNFRSF18, STAT1, IL1R1, TRAF6, JAK2, TDO2, PIN1, IL6R, FOXO3, PDPK1
